Organism: Homo sapiens
Source: Harmonizome dataset GO Biological Process Annotations 2023
Set type: biological process
Association: gene-biological process associations from curated gene annotations
Measurement: association by literature curation

Genes (16):
CHST2, ST3GAL3, CHST5, B3GNT3, ST3GAL2, B3GNT1, B3GNT4, B3GNT7, CHST6, B4GALT4, ST3GAL1, SLC35D2, B3GNT2, ST3GAL6, CHST1, ST3GAL4

Set: keratan sulfate biosynthetic process
The chemical reactions and pathways resulting in the formation of keratan sulfate, a glycosaminoglycan with repeat units consisting of beta-1,4-linked D-galactopyranosyl-beta-(1,4)-N-acetyl-D-glucosamine 6-sulfate and with variable amounts of fucose, sialic acid and mannose units; keratan sulfate chains are covalently linked by a glycosidic attachment through the trisaccharide galactosyl-galactosyl-xylose to peptidyl-threonine or serine residues. (Gene Ontology, GO_0018146)
Link: http://amigo.geneontology.org/amigo/term/GO_0018146
